# DMRT2 (doublesex and mab-3 related transcription factor 2)

Organism: Homo sapiens
Source: ChEA3 tissue library, heart
Content: genes co-expressed with the factor in samples of this tissue

Co-expressed genes (299):
LBX1, ARPP21, CHRNA10, SCN4A, ART1, SIX1, MYLK2, MYL11, SMTNL1, MYF6, MYBPC1, UCP3, PPDPFL, ITIH6, TMOD4, TNNI2, AMPD1, CACNG1, MYH1, MYL1, IGFN1, MYH2, CACNA1S, ATP2A1, MYBPC2,
TNNC2, NEB, LRRC30, PPP1R27, PFKFB1, CLCN1, DUSP29, RYR1, PRKAG3, STAC3, SH2D1B, AGBL1, MYH15, MYOZ1, KLHL40, TP63, PADI2, ATP2B2, SLC8A3, ANKRD23, CIMIP2B, SLAMF6P1, SALL4P7, CALML6, FHL3,
MYOZ3, NOS1, SLC36A2, ARX, RP11-259P15.4, JPH1, CHRND, PRKCQ, CASTOR3P, TBX15, LRRC3B, CA3, USP6, RP5-966M1.6, MYH3, TMEM52, KERA, TNNT3, FGF6, YIPF7, RP11-46I8.4, ALX4, PAX3, ANKRD39, RP11-390M11.1,
KRT18P62, MYH8, UNC13C, NEURL1, BOLL, KCNA7, PA2G4P3, PLCD4, FBP2, AQP4, SLITRK2, ASB5, RBM22P1, SLN, CASQ1, HNRNPA1P66, DDIT4L, MSTN, TMEM233, TNNT1, MYOT, CNKSR1, BIN1, CACNB1, ATP1B4,
HSPA8P6, MYOG, EDN3, LSMEM1, VGLL2, FAM181A, AC016708.2, ADARB2, PHKA1P1, RP11-345K20.2, PYGM, ADCY2, MYF5, KRT42P, HNRNPA1P70, RP11-1042B17.2, OLAH, STAG3, KIAA0408, ITGB6, CCDC140, PAX7, AF121897.4, MFSD1P1, DYRK1B,
RHOBTB1, SLITRK1, ABLIM2, RPL37P6, RP11-815J4.7, GBX1, DENND2C, AC096664.2, RP11-730A19.5, KLHL41, IQCN, IL24, PENK, HMSD, RP11-18B3.3, CDH20, AC017028.1, SNRPGP4, PRSS56, KCNT1, SLC38A4, RP5-1087E8.2, LY6G5C, SIX4, ACER1,
BEST3, RYR3, TRIM72, BCL6, AGMAT, ACTN3, HDAC4, COX6A1P2, CASTOR2, RP11-692N5.2, CCK, AC013439.4, RGS21, IGFBP1, CHRNB1, RP11-497H16.5, SERBP1P6, RPL18AP3, MN1, MYOD1, STC2, ZIC4, RPL18AP2, CXCR6, APOL5,
KLK5, RPL13AP5, CAPN3, CDHR4, DEPTOR, CLTCL1, CTD-2313D3.1, MYOC, UPK1B, DUSP13B, CARTPT, OR2W3, C1QL4, CCR9, RTL8B, SPANXN1, PFKFB3, ASB16, PKNOX2, ELOCP33, MLXIP, SLC6A4, ASB12, DIRAS2, MYLK4,
GS1-184P14.2, SPOCK2, BCL9P1, RPL41P2, TSPYL6, RPS2P46, RP11-185N2.1, MAMSTR, ANGPTL7, RP11-64B16.2, RAPSN, DRD1, FLT1P1, KLHL33, GP2, RP5-1009N12.1, AD000091.3, NGF, KCNJ11, PHKA1, MICAL2, CMBL, CAPN8, CLIP1, VDAC1P10,
KRT17P4, RXFP4, FGF2, MAPT, CTD-2228K2.1, SDAD1P4, TMEM38A, RP11-885L14.1, PCNT, EVX2, SMAD3, AC069542.1, PNLDC1, KRTAP9-6, EIF3FP3, RASA4B, MSC, ANXA1, CHMP4BP1, IL1A, LRRC55, CFAP100, RP11-680G24.4, SYPL2, CNNM3,
ABCG1, CEBPG, LRRN4CL, SMPD3, AC234582.2, LINGO4, AP000936.1, RP11-328L11.1, FOXE3, RP11-889L3.4, CHAD, IL1RAPL2, ZFHX4, ATP1A4, ARL14EPL, SLC28A3, TMIE, RASA4, INHBC, GDNF, ANKK1, ABCA1, TMEM108, GPR42, SH2B2,
SLC7A11, AC004231.7, AC004556.1, MKNK2, NKX3-2, ASB1, C1orf105, CTRC, HMX3, LRRC37A13P, ZNF703, FEM1A, H1-0, SHROOM2P1, SPANXB1, PDLIM3, ITGAD, STH, SBSPON, PHLDA1, FFAR3, GHR, LURAP1L, ERN1
